Organism: Homo sapiens
Source: miEAA, miRWalk GO mature

microRNAs (26):
- hsa-let-7b-5p
- hsa-miR-1-3p
- hsa-miR-1224-5p
- hsa-miR-124-3p
- hsa-miR-142-3p
- hsa-miR-15a-5p
- hsa-miR-16-5p
- hsa-miR-17-5p
- hsa-miR-181a-5p
- hsa-miR-191-5p
- hsa-miR-193b-3p
- hsa-miR-196a-5p
- hsa-miR-21-5p
- hsa-miR-221-3p
- hsa-miR-26b-5p
- hsa-miR-30c-5p
- hsa-miR-320a-3p
- hsa-miR-330-5p
- hsa-miR-331-3p
- hsa-miR-3615
- hsa-miR-375-3p
- hsa-miR-484
- hsa-miR-610
- hsa-miR-615-3p
- hsa-miR-92a-3p
- hsa-miR-93-3p

microRNA set: GO0008154 actin polymerization or depolymerization
